RFT1 (Homo sapiens): relations recorded in curated interaction databases

RFT1 interacts with ACKR2 (BioGRID) [PMID 33961781]; ADGRE5 (BioGRID) [PMID 33961781]; ADGRG5 (IntAct/BioGRID) [PMID 28514442]; ADORA2B (BioGRID) [PMID 33961781]; AQP3 (BioGRID) [PMID 33961781]; AQP6 (IntAct/BioGRID) [PMID 32296183]; ASGR2 (BioGRID) [PMID 26186194]; ASPH (BioGRID) [PMID 33961781]; ATP13A3 (BioGRID) [PMID 33961781]; ATP2A1 (BioGRID) [PMID 34079125]; BEST2 (IntAct/BioGRID) [PMID 32296183]; C5AR1 (BioGRID) [PMID 33961781]; CCDC47 (BioGRID) [PMID 35271311]; CD7 (BioGRID) [PMID 33961781]; CFTR (IntAct) [PMID 36012204]; CNR2 (IntAct/BioGRID) [PMID 32296183]; CREB3L1 (IntAct/BioGRID) [PMID 32296183]; CRELD1 (BioGRID) [PMID 33961781]; ERGIC1 (BioGRID) [PMID 34079125]; ERGIC3 (IntAct/BioGRID) [PMID 32296183]; FPR2 (BioGRID) [PMID 33961781]; FYCO1 (IntAct/BioGRID) [PMID 26496610]; GPBAR1 (BioGRID) [PMID 33961781]; GPM6A (BioGRID) [PMID 26186194]; GPR182 (BioGRID) [PMID 33961781].
RFT1 interacts with GPR35 (BioGRID) [PMID 33961781]; GPR52 (BioGRID) [PMID 26186194]; HSD3B7 (BioGRID) [PMID 34079125]; HTR1B (BioGRID) [PMID 33961781]; KRAS (IntAct/BioGRID) [PMID 30194290]; LMBR1L (BioGRID) [PMID 31073040]; LPAR2 (BioGRID) [PMID 33961781]; LTBR (BioGRID) [PMID 26186194]; LYPD3 (IntAct/BioGRID) [PMID 26186194, 28514442, 33961781]; MARCKS (BioGRID) [PMID 34079125]; MFSD4A (BioGRID) [PMID 33961781]; MUC1 (IntAct/BioGRID) [PMID 32296183]; NEDD4 (BioGRID) [PMID 19953087]; NIPAL1 (BioGRID) [PMID 33961781]; NRAS (IntAct/BioGRID) [PMID 30194290]; NUP155 (BioGRID) [PMID 34079125]; OTULINL (BioGRID) [PMID 31056421]; P2RY12 (BioGRID) [PMID 26186194]; P2RY2 (BioGRID) [PMID 33961781]; PLEKHA4 (BioGRID) [PMID 31091453]; POMK (IntAct/BioGRID) [PMID 32707033]; PSMA3 (BioGRID) [PMID 25416956]; PTPRN (BioGRID) [PMID 33961781]; RAB5C (BioGRID) [PMID 34079125]; RNF144A (IntAct/BioGRID) [PMID 32296183].
RFT1 interacts with RPN1 (BioGRID) [PMID 34079125]; SCN2B (BioGRID) [PMID 26186194]; SEC61B (BioGRID) [PMID 32788342, 34079125]; SKA1 (IntAct/BioGRID) [PMID 26496610]; SLC38A1 (IntAct) [PMID 25561175]; SLC6A20 (BioGRID) [PMID 33961781]; SPCS1 (BioGRID) [PMID 33961781]; SPPL2B (BioGRID) [PMID 33961781]; STOM (IntAct/BioGRID) [PMID 27173435]; TCTN2 (IntAct/BioGRID) [PMID 26638075]; TCTN3 (IntAct/BioGRID) [PMID 26638075]; TGOLN2 (BioGRID) [PMID 35696571]; TMEM171 (BioGRID) [PMID 26186194]; TMEM184A (BioGRID) [PMID 33961781]; TMX2 (IntAct/BioGRID) [PMID 32296183]; TNS2 (BioGRID) [PMID 25814554]; TP53 (BioGRID) [PMID 32807901]; TRIM67 (BioGRID) [PMID 36215168]; TSPAN12 (IntAct/BioGRID) [PMID 32296183]; TSPAN15 (BioGRID) [PMID 33961781]; TSPAN5 (BioGRID) [PMID 26186194]; VAPB (BioGRID) [PMID 26186194, 33961781]; VIPR2 (BioGRID) [PMID 33961781]; ZACN (BioGRID) [PMID 26186194].